Gene list: Kearns-Sayre syndrome ORPHA:480
Species: Homo sapiens
Database: Enrichr library Orphanet Augmented 2021
Set type: genes associated with a disease
Resource: http://www.orphadata.org/

Genes (103):
AC007326, AC008746, AC008914, AC016577, AC069282, AC087350, ACTR2, ANAPC13, AP1AR, ARFIP1, ARL1, ARL8B, ARMC1, ATP5PF, ATP6V1C1, AZIN1, BBS10, BRMS1L, C1D, C5orf15, C6orf120, CCDC47, CCNG1, CDC50A, CHMP2B,
CNIH1, COPS2, DCPH1, DLD, DPH3, EFR3A, EMC2, ETFRF1, FAM3C, FCF1P2, GNG10, GOLT1B, HIGD1A, HNRNPH2, IER3IP1, IMPA1, KPNA3, LIG4, LYSMD3, MARCHF5, MICU2, MMGT1, MOB4, MOCS2, MRFAP1,
MRPL50, MT-ATP8, MT-TL1, MTATP6P1, MTND2P28, NUS1, OCIAD1, OR2C3, OSGIN2, PCNP, PGRMC2, POLR2K, PPP6C, PPTC7, PTP4A1, RAB10, RAB14, RAB1A, RAB2A, RAB5A, RAB7A, RALA, RBM18, RHOQ, RIDA,
RRM2B, SCOC, SEC62, SEL1L, SMIM15, SMIM30, SNRNP27, SNX16, SNX3, SPTSSA, SYPL1, TAF13, TBK1, TCEA1, TMED7, TMEM167A, TRIAP1, TSLIG3A, UBE2K, UBE2V2, UBLCP1, UBXN4, UFL1, UFM1, USO1,
VPS26A, VTA1, ZFP91
